intestinal enterochromaffin enteroendocrine cell differentiation
Rattus norvegicus, Gene Ontology annotations

The process in which relatively unspecialized cells acquire specialized structural and/or functional features of an intestinal enterochromaffin enteroendocrine cell. Enterochromaffin enteroendocrine cells are found in the gastrointestinal mucosa and secrete serotonin and some neurotransmitters including enkephalins and substance P.

Identifier: GO:7770020
Synonyms: type EC enteroendocrine cell differentiation
Parent terms: is a enteroendocrine cell differentiation; is a neuroendocrine cell differentiation
Aspect: biological process
Evidence codes: IEA electronic annotation; ISO sequence orthology; ISS sequence or structural similarity

Genes annotated directly (1):
- Pax4 (paired box 4): involved in, ISS; IEA; ISO
